Organism: Mus musculus
Source: MSigDB 2026.2.Mm, GO biological process

Members (5):
- Met (met proto-oncogene, receptor tyrosine kinase)
- Plek (pleckstrin)
- Serpine1 (serine (or cysteine) peptidase inhibitor, clade E, member 1)
- Snca (synuclein, alpha)
- Stmn1 (stathmin 1)

Gene list: GOBP_REGULATION_OF_THROMBIN_ACTIVATED_RECEPTOR_SIGNALING_PATHWAY
regulation of thrombin-activated receptor signaling pathway
Exact source: GO:0070494
